# RBAK (RB associated KRAB zinc finger)

Organism: Homo sapiens
Source: ChEA3 tissue library, brain
Content: genes co-expressed with the factor in samples of this tissue

Co-expressed genes (300):
CHD9, REV3L, SEPTIN7, TAOK1, KRTAP24-1, ASTN2, JMJD1C, SACS, PJA2, PCM1, CCDC88A, RAB11FIP1P1, CPEB4, DDX6, UBE3A, VPS13C, MED13, ARHGAP5, KCNH7, FOXN2, CSMD3, HELZ, PPIP5K2, POT1, DNAJC10,
ITGA6, ZNF638, SCYL2, SLC25A36, TTC3, ITPR2, PIK3CA, ROBO2, RP11-568G11.4, TBC1D8B, CFAP69, MAP2, RP11-489M13.3, KIF21A, FBXO30, CEP350, RANBP2, DST, SMG1, APC, PPP1R12A, USO1, NEMF, CPD, CEP170,
BLOC1S6, SESN3, FAM241A, SUB1, SULT1B1, UBR3, ZBTB44, ACSL3, ATM, GPR22, RP11-220I1.4, SMCHD1, KRT18P57, ZMYM2, CCDC66, ARHGEF12, RTN4, HMGCS1, RUFY3, ZNF518A, TOGARAM1, SEC24B, FSIP2, USP34, TBCAP2,
CPLANE1, USP9X, JMY, CACNA2D1, SNX13, EIF4EBP1P1, CCDC186, NDST3, EEA1, PUS7L, EPYC, MON2, ADAMTS3, HECTD1, RIMKLB, RALGAPA1, FUT9, RPAP2, KPNA5, ZEB1, NUFIP2, ARHGAP21, TANC2, BMPR2, NBEA,
ANKRD36BP2, TRIP12, BIRC6, SFT2D2, NF1, AFF4, AKT3, SLC30A9, FRK, BAZ2B, ZSCAN30, SHPRH, CAMSAP2, ROCK1, CRYBG3, NEDD4, MIPOL1, OGA, CAMK2D, TMEM45A, ANKRD36C, XPO1, MORC4, TNIK, OSBPL8,
LRIG2, TOP2B, NCKAP1, MIB1, ARAP2, ZNF146, KMT2C, NPNT, MATR3, B3GALT1, PTPRZ1, KMT2E, SOS1, CALM2, PDP1, TRIM51, FRYL, GOLGB1, DPAGT1, C2CD5, LIFR, SAR1B, NR3C1, ESCO1, ZNF484,
LRRTM3, RIF1, KBTBD3, ANKRD12, WDFY3, ATP9B, MAP3K2, RB1CC1, CYSLTR1, IGFL4, LSAMP, RELCH, RLIM, JAK2, DMTF1, MYCBP2, SNTG1, MCFD2, GPD2, ANKRD36, RALGAPB, SDCBP, MIA3, OGT, RAPGEF2,
RAB30, FAM184A, RNF19A, NLGN4X, BCLAF1, GRIA2, FOXP2, WDPCP, ORC4, LYZL6, RASA2, SEMA6D, PTPRD, ANKRD28, UBE2H, PPM1A, IPO8, KTN1, KCNE4, TTN, FAR1, TRIM23, UBA6, ADGRB3, USP33,
BTBD1, FEM1B, SETD2, SOS2, RAD50, CAPZA2, TENT2, ADAM32, ATP2B1, RP11-759A9.2, DOP1A, MAP2K6, OPA1, ERBIN, MARCHF6, TNKS2, ZDBF2, CAND1, MACF1, STAG2, ZFYVE16, TMED8, ZNF148, DZIP3, DGKI,
PCMTD2, ZRANB2, FAM171B, PEG3, CGGBP1, PCBP2P3, ZNF292, OR51B3P, DLG1, ROBO1, CHM, HTN3, CLASP2, HAT1, VN1R42P, HIPK3, DIP2B, ABCA5, PGM3, PPP1R3C, PTPN4, VPS13A, MYO6, SPAG9, AEBP2,
HLTF, AKAP11, HERC1, TASOR, SCN3A, ZBTB41, SCN1A, RFX3, AHCTF1, KDM5A, ANK2, ZDHHC17, USP32, FAT3, TMEM212, RC3H2, DYNC2H1, PUM2, DENND5B, TM9SF3, BLTP1, FAM166AP4, DDX17, PPP1R9A, VCPIP1,
DENND4C, NUP58, MCTP1, RGPD6, GRIA4, CFLAR, NFAT5, EYA4, SNRPGP14, FAM135A, ZMYND11, ARID4A, AP000769.1, BLTP3B, KIDINS220, MMP16, TRAPPC8, MTSS1, ZNF37BP, RESF1, RANBP17, CHD6, NOS2P2, TRPS1, GTF2IP4
